hypotrichosis 5
Rattus norvegicus, Alliance of Genome Resources disease annotations

A hypotrichosis that has material basis in a mutation on chromosome 1p21.1-q21.3.

Identifier: DOID:0110702
Synonyms: EPS8L3-RELATED CONDITION; HYPT5; Marie Unna hereditary hypotrichosis 2; MUHH2
Parent terms: is a autosomal dominant disease; is a hypotrichosis
Evidence codes: IEA electronic annotation

Associated genes (1):
- Eps8l3 (EPS8 signaling adaptor L3): implicated via orthology, IEA based on EPS8L3 (Hsa)
